# basal cell of prostatic urethra, prostate

Organism: Homo sapiens
Source: Human Reference Atlas ASCT+B tables
Organ: prostate
References: doi:10.1002/path.5751

Gene markers (3):
- KRT15 (keratin 15)
- KRT5 (keratin 5)
- S100A2 (S100 calcium binding protein A2)

Located in: prostatic urethra
